# hsa-miR-106a

Organism: Homo sapiens
Source: miRecords validated targets

Validated targets (4):
- RUNX1 (RUNX family transcription factor 1): PMID 17589498
- APP (amyloid beta precursor protein): PMID 18684319
- RB1 (RB transcriptional corepressor 1): PMID 16461460, 20889678
- CDKN1A (cyclin dependent kinase inhibitor 1A): PMID 19782699
